# Tlx1 (T cell leukemia, homeobox 1)

Organism: Mus musculus
Source: RegNetwork

Targets (5):
- Aldh1a1 (aldehyde dehydrogenase family 1, subfamily A1)
- Emx1 (empty spiracles homeobox 1)
- Emx2 (empty spiracles homeobox 2)
- Meis1 (Meis homeobox 1)
- Pbx1 (pre B cell leukemia homeobox 1)
